Gene list: embryonic axis specification (GO:0000578)
Species: Drosophila melanogaster
Database: FlyEnrichr library GO Biological Process GeneRIF Predicted zscore
Set type: genes predicted for the term from their co-expression with genes already linked to it

Genes (90):
- alpha-Cat (alpha Catenin)
- Apc2 (Adenomatous polyposis coli 2)
- aph-1 (anterior pharynx defective 1)
- Atg5 (Autophagy-related 5)
- borr (borealin-related)
- bou (boudin)
- Brd (Bearded)
- Btk (Bruton tyrosine kinase)
- Bub3 (Bub3)
- cav (caravaggio)
- Cdc6 (Cell division cycle 6)
- Cdk1 (Cyclin-dependent kinase 1)
- cni (cornichon)
- Corp (Companion of reaper)
- CSN1b (COP9 signalosome subunit 1b)
- CSN8 (COP9 signalosome subunit 8)
- CtBP (C-terminal Binding Protein)
- CycC (Cyclin C)
- D (Dichaete)
- Dcp-1 (Death caspase-1)
- Doc1 (Dorsocross1)
- Doc2 (Dorsocross2)
- Doc3 (Dorsocross3)
- Dref (DNA replication-related element factor)
- Drice (Death related ICE-like caspase)
- dunk (disrupted underground network)
- dUTPase (Deoxyuridine triphosphatase)
- e(y)2 (enhancer of yellow 2)
- eIF4B (eukaryotic translation initiation factor 4B)
- elgi (early girl)
- exd (extradenticle)
- FRG1 (FSHD region gene 1)
- fz (frizzled)
- gammaTub23C (gamma-Tubulin at 23C)
- Gas41 (Gas41)
- Grip75 (Grip75)
- halo (halo)
- Hel25E (Helicase at 25E)
- Hen1 (Hen1 methyltransferase)
- holn1 (hole-in-one)
- HP1c (Heterochromatin Protein 1c)
- HP4 (Heterochromatin protein 4)
- Hpf1 (Histone PARylation factor 1)
- hpo (hippo)
- Inx3 (Innexin 3)
- ix (intersex)
- Kdm4A (Lysine demethylase 4A)
- Kebab (Kinetochore and EB1 associated basic protein)
- kni (knirps)
- kuk (kugelkern)
- Lac (Lachesin)
- Mad (Mothers against dpp)
- mago (mago nashi)
- mav (maverick)
- MRG15 (MORF-related gene 15)
- mTTF (mitochondrial transcription termination factor)
- Nedd8 (Nedd8 ubiquitin like modifier)
- Nelf-E (Negative elongation factor E)
- Nf-YB (Nuclear factor Y-box B)
- nmo (nemo)
- odd (odd skipped)
- Pfdn2 (Prefoldin 2)
- PQBP1 (Poly-glutamine tract binding protein 1)
- r2d2 (r2d2)
- sala (spalt-adjacent)
- Sbp2 (SECIS-binding protein 2)
- Septin5 (Septin 5)
- Sf3b5 (Splicing factor 3b subunit 5)
- SkpA (SKP1-related A)
- slx1 (nuclease slx1)
- Smn (survival motor neuron)
- sna (snail)
- Snr1 (Snf5-related 1)
- Spc25 (Spc25)
- spo (spook)
- STUB1 (STIP1 homology and U-box containing protein 1)
- Su(H) (Suppressor of Hairless)
- Su(var)3-9 (Suppressor of variegation 3-9)
- SuUR (Suppressor of Under-Replication)
- Tctp (Translationally controlled tumor protein)
- tgo (tango)
- tld (tolloid)
- trn (tartan)
- UbcE2M (NEDD8-conjugating enzyme UbcE2M)
- Utx (Utx histone demethylase)
- wls (wntless)
- wntD (wnt inhibitor of Dorsal)
- Yeti (yeti)
- YL-1 (YL-1)
- ZIPIC (Zinc-finger protein interacting with CP190)
